vascular endothelial growth factor receptor 2 binding
Homo sapiens, Gene Ontology annotations

Binding to a vascular endothelial growth factor receptor 2.

Identifier: GO:0043184
Synonyms: Flk-1 binding; kinase domain region binding; VEGF receptor 2 binding; VEGFR 2 binding
Parent terms: is a vascular endothelial growth factor receptor binding
Aspect: molecular function
Evidence codes: IBA biological aspect of ancestor; IEA electronic annotation; IPI physical interaction; ISS sequence or structural similarity; TAS traceable author statement

Genes annotated directly (9):
- CADM4 (cell adhesion molecule 4): enables, IPI with KDR PMID:25893857; IBA; IEA
- CCDC88A (coiled-coil and HOOK domain protein 88A): enables, IPI with KDR PMID:25187647
- CDH5 (cadherin 5): enables, IPI with KDR PMID:25893857
- DAB2IP (DAB2 interacting protein): enables, IPI with KDR PMID:19033661
- GREM1 (gremlin 1, DAN family BMP antagonist): enables, IEA; ISS PMID:9660951
- ITGA5 (integrin subunit alpha 5): enables, TAS PMID:19267251
- ITGB3 (integrin subunit beta 3): enables, IPI with KDR PMID:10022831; TAS PMID:19267251
- PDCL3 (phosducin like 3): enables, IBA; IEA
- VEGFA (vascular endothelial growth factor A): enables, IPI with KDR PMID:10022831; IPI with KDR PMID:1417831; IPI with UniProtKB:P35918 PMID:20660291; IPI with KDR PMID:20660291; 2 more
